Organism: Mus musculus
Source: Mouse Genome Informatics, Mammalian Phenotype annotations of single-gene genotypes

Genes whose perturbation gives this phenotype (6):
- Zbtb16 (zinc finger and BTB domain containing 16): Zbtb16<lu>/Zbtb16<lu>; Zbtb16<lu>/Zbtb16<+>
- sc (screwtail): sc/sc
- tk (tail-kinks): tk/tk
- Gdf11 (growth differentiation factor 11): Gdf11<tm1Sjl>/Gdf11<tm1Sjl> PMID:10391213
- dm (diminutive): dm/dm
- Hoxd11 (homeobox D11): Hoxd11<tm1Ipc>/Hoxd11<tm1Ipc> PMID:7816839

Further genes annotated to more specific terms (11):
- Acvr2b (activin receptor IIB)
- Dbf (doublefoot)
- Dscc1 (DNA replication and sister chromatid cohesion 1)
- Fgfr1 (fibroblast growth factor receptor 1)
- Hoxa10 (homeobox A10)
- Hoxa11 (homeobox A11)
- Myoz1 (myozenin 1)
- Npr3 (natriuretic peptide receptor 3)
- Pcsk5 (proprotein convertase subtilisin/kexin type 5)
- Rpl24 (ribosomal protein L24)
- Rpl38 (ribosomal protein L38)

Phenotype: increased presacral vertebrae number
greater number of the vertebrae anterior to the sacrum
Identifier: MP:0000464
Synonyms: increased number of presacral vertebrae
Parent terms: is a abnormal presacral vertebrae morphology; is a increased vertebrae number
Child terms with annotated genes: increased lumbar vertebrae number (5); increased thoracic vertebrae number (10); increased cervical vertebrae number (1)
